Organism: Xenopus tropicalis
Source: Gene Ontology annotations
Aspect: molecular function
Evidence codes: IBA biological aspect of ancestor; IEA electronic annotation

Genes annotated directly (2):
- rrp9 (to ribosomal RNA processing 9, U3 small nucleolar RNA binding protein): enables, IEA
- utp25 (UTP25, small subunit processor component): enables, IEA; IBA

Genes annotated directly: enables, IBA (6):
- LOC100488585 (proteasomal ATPase-associated factor 1)
- LOC101733645 (proteasomal ATPase-associated factor 1-like)
- LOC116406508 (proteasomal ATPase-associated factor 1-like)
- LOC116408633 (proteasomal ATPase-associated factor 1-like)
- LOC116408634 (proteasomal ATPase-associated factor 1-like)
- tbl3 (transducin (beta)-like 3)

GO term: U3 snoRNA binding
Binding to a U3 small nucleolar RNA.
Identifier: GO:0034511
Parent terms: is a snoRNA binding
